Compounds and their targets, Probes & Drugs
Organism: Homo sapiens
Each line gives the genes, then the name.

CES2 (biochemical pActivity 7.22); F12 (biochemical pActivity 7.22) -> PD129616
CES2 (biochemical pActivity 7.25) -> PD179146
CES2 (biochemical pActivity 7.26) -> PD179142
CES2 (biochemical pActivity 7.26); F12 (biochemical pActivity 6.97) -> PD119753
CES2 (biochemical pActivity 7.39) -> PD179137
CES2 (biochemical pActivity 7.42; cellular pActivity 7.83); F12 (biochemical pActivity 7.83) -> BENZIL
CES2 (biochemical pActivity 7.5) -> PD179135
CES2 (biochemical pActivity 7.53); F12 (biochemical pActivity 7.74) -> PD178966
CES2 (biochemical pActivity 7.57); FAAH (biochemical pActivity 5.82) -> PD179103
CES2 (biochemical pActivity 7.59) -> PD179132
CES2 (biochemical pActivity 7.59) -> PD179155
CES2 (biochemical pActivity 7.63); F12 (biochemical pActivity 7.63) -> PD179152
CES2 (biochemical pActivity 7.64); F12 (biochemical pActivity 7.64) -> PD178967
CES2 (biochemical pActivity 7.73) -> PD119872
CES2 (biochemical pActivity 7.87) -> PD179133
CES2 (biochemical pActivity 8.39); F12 (biochemical pActivity 8.39) -> PD178893
CES2 (cellular pActivity 5.1) -> bis(furan-2-yl)ethane-1,2-dione
CES2 (cellular pActivity 5.18) -> PD218575
CES2 (cellular pActivity 5.25) -> PD217470
CES2 (cellular pActivity 5.98) -> PD218576
CES2 (cellular pActivity 7.07) -> PD179173
CES2 (inhibitor; biochemical pActivity 5.7) -> (+)-Yanhusanine B
CES2 (inhibitor; biochemical pActivity 8.82; cellular pActivity 7.28) -> LC-20W
CES2 (inhibitor; biochemical pActivity 9.64; cellular pActivity 7.71) -> hCES2A-IN-9d
CETP (biochemical pActivity 4.18) -> C16-Ceramide
CETP (biochemical pActivity 5.19) -> NSC-40331
CETP (biochemical pActivity 5.2) -> N,N-Dimethylsphingosine
CETP (biochemical pActivity 5.6) -> PD226461
CETP (biochemical pActivity 5.67) -> PD233345
CETP (biochemical pActivity 5.72) -> NSC-89508
CETP (biochemical pActivity 6.24) -> PD205513
CETP (biochemical pActivity 7.1) -> CP-800569
CETP (biochemical pActivity 7.21) -> PD129611
CETP (biochemical pActivity 7.24) -> CP-532623
CETP (biochemical pActivity 7.41) -> TETRAHYDROQUINOLINE A
CETP (biochemical pActivity 7.44) -> SC-795
CETP (biochemical pActivity 7.6) -> BAY-60-5521
CETP (biochemical pActivity 7.62) -> BAY-38-1315
CETP (biochemical pActivity 7.64) -> PD128474
CETP (biochemical pActivity 8.06) -> PD128228
